# positive regulation of eye pigmentation (GO:0048075)

Organism: Homo sapiens
Source: miEAA, GO Annotations indirect mature

microRNAs (30):
- hsa-miR-1-3p
- hsa-miR-1180-3p
- hsa-miR-182-3p
- hsa-miR-200c-5p
- hsa-miR-218-5p
- hsa-miR-26b-5p
- hsa-miR-3939
- hsa-miR-4724-3p
- hsa-miR-4777-5p
- hsa-miR-5189-3p
- hsa-miR-518d-5p
- hsa-miR-518e-5p
- hsa-miR-518f-5p
- hsa-miR-519a-5p
- hsa-miR-519b-5p
- hsa-miR-519c-5p
- hsa-miR-520c-5p
- hsa-miR-522-5p
- hsa-miR-523-5p
- hsa-miR-526a-5p
- hsa-miR-550a-3p
- hsa-miR-603
- hsa-miR-6508-5p
- hsa-miR-652-5p
- hsa-miR-6732-3p
- hsa-miR-6760-3p
- hsa-miR-6782-3p
- hsa-miR-8067
- hsa-miR-8485
- hsa-miR-890
